Disease: combined oxidative phosphorylation deficiency 14
Species: Rattus norvegicus
Database: Alliance of Genome Resources disease annotations
Description: A combined oxidative phosphorylation deficiency characterized by neonatal onset of global developmental delay, refractory seizures, and lactic acidosis that has material basis in homozygous or compound heterozygous mutation in the FARS2 gene on chromosome 6p25.1.
Identifier: DOID:0111477
Synonyms: COMBINED OXIDATIVE PHOSPHORYLATION DEFECT TYPE 14; COXPD14
Parent terms: is a autosomal recessive disease; is a combined oxidative phosphorylation deficiency
Evidence codes: IEA electronic annotation

Associated genes (1):
- Fars2 (phenylalanyl-tRNA synthetase 2, mitochondrial): implicated via orthology, IEA based on FARS2 (Hsa)
